Organism: Xenopus tropicalis
Source: Gene Ontology annotations
Aspect: molecular function
Evidence codes: IBA biological aspect of ancestor; IEA electronic annotation

Genes annotated directly (5):
- rnaseh1 (ribonuclease H1): enables, IEA; IBA
- fen1 (flap structure-specific endonuclease 1): enables, IBA
- rnaseh2a (ribonuclease H2 subunit A): enables, IEA; IBA
- LOC100493932 (ribonuclease H1-like): enables, IEA; IBA
- LOC101734301 (flap endonuclease 1): enables, IBA

Genes annotated directly: enables, IEA (45):
LOC101733980, LOC105947003, peg10, LOC108648300, rnaseh1.2, LOC116410834, LOC116412356, LOC108644818, LOC116408824, LOC116407696, LOC108647426, LOC116411687, rtl1, LOC116406653, LOC108645679, LOC101733107, LOC116410983, LOC116406519, LOC101734517, LOC116411722, LOC100494190, LOC105947938, LOC108647431, LOC108645137, LOC105945812,
LOC116407661, LOC105947845, LOC116408039, LOC105946367, LOC105946248, LOC116406901, LOC116411595, LOC116407638, LOC101735039, LOC105947558, LOC116412005, LOC100494601, LOC116411676, LOC105948087, LOC105947537, LOC108648175, LOC116411644, LOC101731022, LOC116410219, LOC108647387

GO term: RNA-DNA hybrid ribonuclease activity
Catalysis of the endonucleolytic cleavage of RNA in RNA-DNA hybrids to 5'-phosphomonoesters.
Identifier: GO:0004523
Synonyms: calf thymus ribonuclease H activity; ribonuclease H activity; RNase H activity
Parent terms: is a RNA endonuclease activity producing 5'-phosphomonoesters, hydrolytic mechanism
